# positive regulation of programmed necrotic cell death

Organism: Homo sapiens
Source: Gene Ontology annotations
Aspect: biological process
Evidence codes: IEA electronic annotation; IMP mutant phenotype; ISS sequence or structural similarity

Any process that increases the frequency, rate or extent of programmed necrotic cell death.

Genes annotated directly (4):
- RIPK1 (receptor interacting serine/threonine kinase 1): involved in, IMP (occurs in cardiac myoblast; occurs in late embryo; part of response to oxidative stress) PMID:20550618
- MIR92A1 (microRNA 92a-1): involved in, ISS (occurs in cardiac muscle cell; part of cellular response to hypoxia)
- TSPO (translocator protein): involved in, IEA
- TP53 (tumor protein p53): involved in, IEA

Further genes annotated to more specific terms (7):
AIFM1, CASP6, MIR103A1, MIR107, PARP1, RIPK3, ZBP1

Identifier: GO:0062100
Parent terms: is a positive regulation of programmed cell death; is a regulation of programmed necrotic cell death
Regulates: positively regulates programmed necrotic cell death
Child terms with annotated genes: positive regulation of necroptotic process (8)
